Organism: Homo sapiens
Source: MSigDB 2026.2.Hs, Human Phenotype Ontology

Members (158):
ACAN, ADAMTS10, AGO1, AMER1, ANTXR1, ANTXR2, ARSL, ATP11A, ATR, B3GALT6, BRAF, BRF1, CAMK2G, CANT1, CASK, CDC45, CDC6, CDT1, CENPT, CHD6, CHST11, CKAP2L, COL10A1, COL11A1, COL1A1,
COL2A1, COL9A2, COL9A3, COMP, COX7B, CPAP, CRIPT, CSGALNACT1, CTNNB1, CTSA, CUL7, CYP19A1, DCC, DDRGK1, DHCR24, DLL3, DLX5, DNMT3A, DOCK3, DONSON, DPP9, DRG1, DVL1, DVL3, DYM,
EPRS1, ERCC4, ERCC6, ERCC8, ESCO2, EVC, EVC2, FAM111A, FBN1, FGD1, FGFR1, FGFR3, FLNB, FZD2, GH1, GHR, GHRHR, GLB1, GMNN, GNPNAT1, GORAB, GUSB, HADH, HCCS, HHAT,
HIVEP2, HOXD13, HSPA9, HSPG2, IDS, IGF1R, INPPL1, KAT6B, KDM6A, KIF11, KMT2D, LARP7, LBR, LRRC7, LTBP3, MAP3K7, MATN3, MBTPS2, MESP2, MIA3, NDUFB11, NIN, NPR2, NSMCE2, OBSL1,
ORC1, ORC4, ORC6, OTX2, PCGF2, PCYT1A, PDE4D, PEX7, PIEZO2, PIK3R1, PNPLA6, POLE, PPP1R15B, PTBP1, PTCD3, PTDSS1, PTH1R, PYCR1, RECQL4, RMP64, RMRP, RNU4ATAC, ROBO3, RPL13, RTTN,
RUNX2, SALL4, SCNN1A, SCNN1B, SCNN1G, SDHA, SDHAF1, SDHB, SDHD, SELENOI, SGMS2, SGSM3, SHOX, SIL1, SLC13A1, SLC26A2, SLC39A13, SMAD4, SMARCA2, SON, STAT5B, STRA6, TBCE, TBX6, TCTN3,
TKT, TRIP11, TRMT10A, TRPV4, WNT5A, XYLT1, ZBTB18, ZMYM3

Set: HP_PROPORTIONATE_SHORT_STATURE
Proportionate short stature. A kind of short stature in which different regions of the body are shortened to a comparable extent. [https://orcid.org/0000-0002-0736-9199]
Exact source: HP:0003508
